# endoplasmic reticulum organization

Organism: Xenopus tropicalis
Source: Gene Ontology annotations
Aspect: biological process
Evidence codes: IBA biological aspect of ancestor; IEA electronic annotation; ISS sequence or structural similarity

A process that is carried out at the cellular level which results in the assembly, arrangement of constituent parts, or disassembly of the endoplasmic reticulum.

Genes annotated directly (3):
- jagn1 (jagunal homolog 1): acts upstream of or within, IEA | involved in, IBA
- sec16a (SEC16 homolog A, endoplasmic reticulum export factor): acts upstream of or within, IEA
- sptssb (serine palmitoyltransferase small subunit B): acts upstream of or within, ISS | involved in, IBA

Genes annotated directly: involved in, IBA (13):
atl1, atl2, atl3, bnip1, LOC116407644, rnf112, rnf112.1, rnf112.2, rnf112.4, rnf112l.2, sec16b, sec31a, sec31b

Further genes annotated to more specific terms (34):
camlg emc10 emc2 emc3 emc4 emc6 emc7 emc8 emc9 get1 get3 get4 lnpk mmgt1 nomo3 reep1 reep2 reep3 reep4 retreg3 rtn3 rtn4 steep1 tmem111 tmem147
tmem170a tmem33 tram1 tram2 ubl4a vapb vcpip1 wdr83os zfyve27

Identifier: GO:0007029
Synonyms: endoplasmic reticulum organisation; ER organisation
Parent terms: is a organelle organization; part of endomembrane system organization
Child terms with annotated genes: endoplasmic reticulum membrane fusion (1); protein insertion into ER membrane (20); endoplasmic reticulum tubular network organization (13); endoplasmic reticulum membrane organization (7)
